VNN3P (Homo sapiens): relations recorded in MSigDB transcription factor motif sets

VNN3P has its expression controlled by CEBPA; CEBPB; HLF; RORA.